GO term: N-acetylneuraminate lyase activity
Species: Bos taurus
Database: Gene Ontology annotations
Description: Catalysis of the reaction: N-acetylneuraminate = N-acetyl-D-mannosamine + pyruvate.
Identifier: GO:0008747
Parent terms: is a oxo-acid-lyase activity
Aspect: molecular function
Evidence codes: IBA biological aspect of ancestor; IEA electronic annotation; ISS sequence or structural similarity

Genes annotated directly (1):
- NPL (N-acetylneuraminate pyruvate lyase): enables, IEA; ISS; IBA
